Organism: Homo sapiens
Source: Harmonizome dataset NURSA Protein-Protein Interactions
Set type: interacting protein
Association: protein-protein associations by co-occurrence of proteins in complexes recovered using IP-MS
Measurement: protein complex by immuno-precipitation followed by mass spectrometry

Genes (1):
- WNK1 (WNK lysine deficient protein kinase 1)

Gene list: WNK4
WNK lysine deficient protein kinase 4. This gene encodes a member of the WNK family of serine-threonine protein kinases. The kinase is part of the tight junction complex in kidney cells, and regulates the balance between NaCl reabsorption and K(+) secretion. The kinase regulates the activities of several types of ion channels, cotransporters, and exchangers involved in electrolyte flux in epithelial cells. Mutations in this gene result in pseudohypoaldosteronism type IIB.[provided by RefSeq, Sep 2009] (NCBI Entrez Gene Database, 65266)
Link: http://www.ncbi.nlm.nih.gov/gene/65266
